Organism: Mus musculus
Source: miEAA, miRPathDB GO Biological process mature

microRNAs (3):
- mmu-miR-222-3p
- mmu-miR-206-3p
- mmu-miR-1a-3p

microRNA set: regulation of cell size
